Gene set: Arginase deficiency
Species: Homo sapiens
Database: Enrichr library Rare Diseases GeneRIF Gene Lists
Set type: genes associated with a disease
Resource: https://www.ncbi.nlm.nih.gov/gene/about-generif

Genes (34):
F3, CCL4, PTPN6, ALOX15, RPS6KB1, PMPCA, TSLP, ITGAM, PMPCB, IL6, CCL3, CFL1, ARG2, MAPK14, NOS1, IL9, OLR1, HLA-DRB1, TGFB1, CCR5, SHC1, TP53, TIPE2, TET2, CD14,
IL13, CCL5, RHOA, GPR68, ARG1, ASS1, C5, LIPA, APOE
